Gene list: Prostate-erythroid Progenitor
Species: Homo sapiens
Database: Enrichr library Tabula Sapiens
Set type: marker genes of a cell type
Resource: https://tabula-sapiens-portal.ds.czbiohub.org/

Genes (100):
ADIPOR1, AHSP, ALAS2, ATP5F1E, B2M, BAG1, BLVRB, BNIP3L, BPGM, BSG, C9orf78, CA1, CA2, CD81, CLU, CYP4F8, DCAF12, EEF1A1, EIF1, EIF1AY, EIF1B, ELOB, EPB41, FBXO7, FBXO9,
FIS1, FKBP8, FTH1, FTL, GABARAPL2, GLRX5, GMPR, GPX1, GSPT1, GUK1, GYPC, H4C3, HAGH, HBA1, HBA2, HBB, HBD, HBQ1, HEMGN, HMGB2, HSP90AA1, LGALS3, MIMS2, MKRN1, MT-ATP6,
MT-CO1, MT-CO2, MT-CO3, MT-CYB, MT-ND1, MT-ND2, MT-ND3, MT-ND4, MT-ND4L, MT-ND5, MXI1, MYL6, NACA, OAZ1, PDK4, PGC, PRDX2, PRPS2, RAD23A, RBM38, RIOK3, RNF10, RPL21, RPL28, RPL3,
RPL30, RPL32, RPL41, RPLP1, RPS14, RPS15, RPS19, RPS27, RPS27A, SEMG1, SEMG2, SERF2, SLC25A37, SLC25A39, SLC4A1, SNCA, STRADB, TOP1, TPT1, TRIM58, TSC22D3, UBA52, UBB, YBX1, YBX3
